Organism: Mus musculus
Source: Gene Ontology annotations
Aspect: biological process
Evidence codes: IMP mutant phenotype

Genes annotated directly (1):
- Enpp1 (ectonucleotide pyrophosphatase/phosphodiesterase 1): involved in, IMP PMID:28798354

GO term: cellular response to sodium phosphate
Any process that results in a change in state or activity of a cell (in terms of movement, secretion, enzyme production, gene expression, etc.) as a result of a sodium phosphate stimulus.
Identifier: GO:1904384
Parent terms: is a cellular response to salt; is a response to sodium phosphate
